Organism: Sus scrofa
Source: Gene Ontology annotations
Aspect: cellular component
Evidence codes: IEA electronic annotation

Genes annotated directly (1):
- BAX (BCL2 associated X, apoptosis regulator): part of, IEA

GO term: BAX complex
An oligomeric protein complex consisting of BAX, a member of the Bcl-2 family of anti- and proapoptotic regulators.
Identifier: GO:0097144
Parent terms: is a Bcl-2 family protein complex
